Curated Gene Ontology annotations of one organism
Evidence codes: EXP inferred from experiment

extracellular region (cellular component, GO:0005576)
- A0A023VZF1 (U-scoloptoxin(04)-Er1f): located in, EXP PMID:24602922
- A0A023W0B6 (U-scoloptoxin(08)-Er5a): located in, EXP PMID:24602922
- A0A023W0U0 (U-scoloptoxin(04)-Er1d): located in, EXP PMID:24602922
- A0A023W157 (U-scoloptoxin(08)-Er5b): located in, EXP PMID:24602922
- A0A023W090 (U-scoloptoxin(04)-Er1e): located in, EXP PMID:24602922
- A0A023W145 (U-scoloptoxin(XY)-Er1b): located in, EXP PMID:24602922
- A0A023W082 (U-scoloptoxin(04)-Er1b): located in, EXP PMID:24602922
- A0A023W140 (U-scoloptoxin(XY)-Er1a): located in, EXP PMID:24602922
- A0A023VZM6 (U-scoloptoxin(04)-Er1c): located in, EXP PMID:24602922
- A0A023W123 (U-scoloptoxin(04)-Er1a): located in, EXP PMID:24602922

Organism: Ethmostigmus rubripes
